microRNA set: positive regulation of odontoblast differentiation (GO:1901331)
Species: Mus musculus
Database: miEAA, GO Annotations indirect mature

microRNAs (15):
mmu-miR-125b-2-3p mmu-miR-1894-3p mmu-miR-1943-5p mmu-miR-1970 mmu-miR-224-5p mmu-miR-30a-5p mmu-miR-30b-5p mmu-miR-30c-5p mmu-miR-30d-5p mmu-miR-30e-5p mmu-miR-320-3p mmu-miR-3470b mmu-miR-384-5p mmu-miR-599 mmu-miR-875-3p
